GO term: miRNA binding
Species: Xenopus tropicalis
Database: Gene Ontology annotations
Description: Binding to a microRNA, a 21-23 nucleotide RNA that is processed from a stem-loop RNA precursor (pre-miRNA) that is encoded within plant and animal genomes.
Identifier: GO:0035198
Synonyms: microRNA binding
Parent terms: is a regulatory RNA binding
Aspect: molecular function
Evidence codes: IBA biological aspect of ancestor; IEA electronic annotation; ISS sequence or structural similarity

Genes annotated directly (4):
- spout1 (SPOUT domain containing methyltransferase 1): enables, IBA
- fmr1 (fragile X messenger ribonucleoprotein 1): enables, ISS
- blvrb (biliverdin reductase B): enables, IBA
- tarbp2 (TARBP2 subunit of RISC loading complex): enables, IEA

Genes annotated directly: enables, IEA; IBA (6):
ago2, ago3, ago4, trim71, zc3h7a, zc3h7b
